Organism: Sus scrofa
Source: Gene Ontology annotations
Aspect: cellular component
Evidence codes: IBA biological aspect of ancestor; IEA electronic annotation

Genes annotated directly (1):
- SLC30A5 (solute carrier family 30 member 5): is active in, IBA | located in, IEA

GO term: Golgi cis cisterna membrane
The lipid bilayer surrounding any of the thin, flattened compartments that form the cis portion of the Golgi complex.
Identifier: GO:1990674
Synonyms: cis-Golgi cisterna membrane; Golgi apparatus cis cisterna membrane
Parent terms: is a Golgi cisterna membrane; part of Golgi cis cisterna
